Organism: Drosophila melanogaster
Source: Gene Ontology annotations
Aspect: molecular function
Evidence codes: IBA biological aspect of ancestor; IDA direct assay; IEA electronic annotation

Genes annotated directly (2):
- Hph (HIF prolyl hydroxylase): enables, IDA PMID:16176182; IBA
- sud1 (sudestada1): enables, IDA PMID:24550463; IBA; IEA

Further genes annotated to more specific terms (25):
CG11828, CG15539, CG15864, CG18231, CG18233, CG18234, CG18749, CG31013, CG31016, CG31021, CG31371, CG31524, CG32199, CG32201, CG34345, CG4174, CG9698, PH4alphaEFB, PH4alphaMP, PH4alphaNE1, PH4alphaNE2, PH4alphaNE3, PH4alphaPV, PH4alphaSG1, PH4alphaSG2

GO term: peptidyl-proline dioxygenase activity
Catalysis of the reaction: peptidyl L-proline + 2-oxoglutarate + O2 = peptidyl hydroxy-L-proline + succinate + CO2.
Identifier: GO:0031543
Parent terms: is a 2-oxoglutarate-dependent dioxygenase activity; is a catalytic activity, acting on a protein
Child terms with annotated genes: procollagen-proline dioxygenase activity (25); peptidyl-proline 4-dioxygenase activity (26)
